Organism: Homo sapiens
Source: Harmonizome dataset Biocarta Pathways
Set type: pathway
Association: protein-pathway associations from curated pathways
Measurement: association by literature curation

Genes (10):
- TP53 (tumor protein p53)
- MZF1 (myeloid zinc finger 1)
- MAX (MYC associated transcriptional regulator X)
- MYC (MYC proto-oncogene, bHLH transcription factor)
- ESR1 (estrogen receptor 1)
- SP1 (Sp1 transcription factor)
- TERT (telomerase reverse transcriptase)
- MXD1 (MAX dimerization protein 1)
- WT1 (WT1 transcription factor)
- HDAC1 (histone deacetylase 1)

Set: overview of telomerase protein component gene htert transcriptional regulation
Link: http://cgap.nci.nih.gov/Pathways/BioCarta/h_tertpathway
